saccharopine dehydrogenase (NADP+, L-glutamate-forming) activity
Aspergillus nidulans FGSC A4, Gene Ontology annotations

Catalysis of the reaction: L-saccharopine + H2O + NADP+ = L-allysine + L-glutamate + H+ + NADPH.

Identifier: GO:0004755
Parent terms: is a saccharopine dehydrogenase activity
Aspect: molecular function
Evidence codes: IEA electronic annotation

Genes annotated directly (1):
- lys9 (saccharopine dehydrogenase (NADP+, L-glutamate-forming)): enables, IEA
